# Agyria-pachygyria type 1

Organism: Homo sapiens
Source: Enrichr library Rare Diseases AutoRIF ARCHS4 Predictions
Set type: genes associated with a disease
Resource: https://amp.pharm.mssm.edu/geneshot/

Genes (200):
ABI2, ACAP3, ADD2, ADGRL1, AGAP1, AKAP6, AKT3, ANK2, ANO8, APBA1, APBB1, APLP1, ARHGAP21, ARHGAP33, ATAT1, ATCAY, ATP9A, B4GALNT4, BEX1, BMERB1, BSN, C14orf132, CACNA2D1, CADM1, CASTOR3P,
CDK5R1, CELF3, CELF4, CELF5, CELSR3, CEP170, CLASP1, CLASP2, CLIP3, CRMP1, CSNK1E, CSRNP3, CTIF, CTNNA2, DBN1, DCC, DCHS1, DCLK1, DCTN1, DIP2C, DNAAF9, DPYSL2, DPYSL3, DPYSL4, DPYSL5,
DRAXIN, DYNC1H1, DYNC1LI2, EFR3B, ELAVL2, ELAVL3, ELAVL4, ENO2, EPB41L1, FAM168A, FAM171A2, FAM219A, FEZ1, FNBP1L, FXYD6, GAP43, GDAP1L1, GDI1, GNAO1, GNG4, GPC2, GRIA1, GRIA2, GSK3B, HECTD4,
HECW1, INA, ISLR2, ITSN1, JAKMIP2, KALRN, KCNQ3, KIAA0408, KIAA1549, KIDINS220, KIF1A, KIF1B, KIF21A, KIF3A, KIF3C, KIF5C, KLC1, KLF7, L1CAM, MAGED4B, MAP1B, MAP2, MAP3K9, MAP4, MAP6,
MAPK10, MAPKBP1, MAPT, MAST1, MATCAP1, MEGF8, MEIS3, MEX3A, MLLT11, MSANTD3-TMEFF1, MTCL2, MYT1, MYT1L, NACAD, NAV1, NBEA, NCAM1, NDRG4, NEDD4L, NFASC, NISCH, NLGN2, NMNAT2, NOVA1, NOVA2,
NREP, NRXN1, NSG1, NSG2, NTRK3, NYAP1, PACS2, PAK3, PAK5, PCBP4, PEG10, PGAP1, PGM2L1, PHF21B, PKD1, PKIA, PLXNA3, PLXNA4, PNMA2, POU3F3, PPFIA2, PRR36, PRRC2B, PRRT2, PTPRD,
PTPRS, RAB3C, RBFOX2, REEP1, ROBO1, ROBO2, RP3-403A15.5, RTN1, RTN4, RUFY3, RUNX1T1, RUSC2, SBK1, SCN2A, SCN3A, SCN3B, SCRN1, SDC3, SEPTIN3, SEZ6L2, SLC4A8, SMARCC2, SOX11, SPTAN1, SRCIN1,
SRGAP3, SRRM4, ST8SIA2, STMN2, STMN4, STOX2, STXBP1, SV2A, SYT11, TAGLN3, TCAF1, TENM4, TMEM35A, TNKS, TNPO2, TRIM2, TTC3, TUBB2A, TUBB2B, TUBB3, UCHL1, USP22, XPR1, ZFTA, ZIC1
